negative regulation of norepinephrine secretion
Homo sapiens, Gene Ontology annotations

Any process that decreases the frequency, rate or extent of the regulated release of norepinephrine.

Identifier: GO:0010700
Parent terms: is a regulation of norepinephrine secretion; is a negative regulation of catecholamine secretion
Regulates: negatively regulates norepinephrine secretion
Aspect: biological process
Evidence codes: IEA electronic annotation; IMP mutant phenotype; ISS sequence or structural similarity; NAS non-traceable author statement; TAS traceable author statement

Genes annotated directly (5):
- ADRA2C (adrenoceptor alpha 2C): involved in, IMP PMID:10647009; NAS PMID:16531006; TAS PMID:19477270; ISS; 1 more
- ADRA2B (adrenoceptor alpha 2B): involved in, NAS PMID:16531006; TAS PMID:19477270; IEA
- P2RY1 (purinergic receptor P2Y1): involved in, IEA
- GHSR (growth hormone secretagogue receptor): involved in, IEA
- ADRA2A (adrenoceptor alpha 2A): involved in, NAS PMID:16531006; TAS PMID:19477270; ISS; IEA
